# increased histone H3-S10 phosphorylation at the silent mating-type locus during vegetative growth

Organism: Schizosaccharomyces pombe
Source: PomBase single-locus phenotype annotations

A cellular process phenotype observed in the vegetative growth phase of the life cycle in which phosphorylation of serine at position 10 of histone H3 is increased at the silent mating-type locus.

Genes whose perturbation gives this phenotype (1):
- clr3 (class 2 histone deacetylase Clr3): clr3delta (deletion, Chromatin immunoprecipitation experiment) PMID:16246721

Identifier: FYPO:0008158
Parent terms: is a increased histone H3-S10 phosphorylation during vegetative growth
